GGT3P (Homo sapiens): relations recorded in curated interaction databases

GGT3P interacts with GGT1 (IntAct) [PMID 28514442]; TEX101 (IntAct) [PMID 30097533].